GO term: protein acetylation
Species: Bos taurus
Database: Gene Ontology annotations
Description: The addition of an acetyl group to a protein amino acid. An acetyl group is CH3CO-, derived from acetic [ethanoic] acid.
Identifier: GO:0006473
Synonyms: protein amino acid acetylation
Parent terms: is a protein acylation
Child terms with annotated genes: N-terminal protein amino acid acetylation (2); internal protein amino acid acetylation (1); peptidyl-lysine acetylation (1)
Aspect: biological process
Evidence codes: ISS sequence or structural similarity

Genes annotated directly (1):
- GTF2B (general transcription factor IIB): involved in, ISS

Further genes annotated to more specific terms (3):
- NAA60 (N-alpha-acetyltransferase 60, NatF catalytic subunit)
- ATAT1 (alpha tubulin acetyltransferase 1)
- NAA50 (N-alpha-acetyltransferase 50, NatE catalytic subunit)
